mitral valve formation
Mus musculus, Gene Ontology annotations

The developmental process pertaining to the initial formation of the mitral valve from unspecified parts. This process begins with the specific processes that contribute to the appearance of the discrete structure and ends when the structural rudiment is recognizable.

Identifier: GO:0003192
Parent terms: is a atrioventricular valve formation; part of mitral valve morphogenesis
Aspect: biological process
Evidence codes: IEA electronic annotation; IMP mutant phenotype; ISO sequence orthology; TAS traceable author statement

Genes annotated directly (5):
- Dchs1 (dachsous cadherin related 1): involved in, IEA; ISO
- Zfpm2 (zinc finger protein, multitype 2): involved in, TAS PMID:14614148; IEA
- Zfpm1 (zinc finger protein, multitype 1): involved in, IMP PMID:14614148; IEA
- Gata4 (GATA binding protein 4): involved in, TAS PMID:14614148
- Notch1 (notch 1): involved in, IEA; ISO
